Organism: Homo sapiens
Source: ChEA3 tissue library, adipose
Content: genes co-expressed with the factor in samples of this tissue

Co-expressed genes (300):
HS6ST1 FBLN1 BDH2P1 TEX29 ADAM33 LRATD1 LSP1P2 DIRC1 RPS2P55 MASP1 HOXC10 CHN1 TIPE3 EHD3 PCOLCE RP11-824M15.3 PRR16 FBLN5 IL20RB PTGDR2 RPS2P46 STXBP6 SMKR1 RPS6KA2 KRT8P14
CCHCR1 OSBPL5 HOXC11 TLX2 GCNT1 RP11-452G18.2 SPON2 TRBV5-8 TIMM8AP1 TWIST2 RASL11B ULBP1 RECK BTBD2 SNAI2 PHETA2 NT5DC2 PRSS30P OLFML3 CAPN1 NXN TOX CCN4 ECM1 IGDCC4
ZIC4 AK5 ZNF703 USP43 FSCN1 TMEM35A ANPEP TSPAN5 HOMER3 RNH1 METTL27 CDR2L TMEFF2 COLGALT1 IL19 MTA1 KHSRP SPATC1L PDIA5 MEIS3 FOXL2 RPS2 ZNF598 RCN3 LIPC
MAP2K2 GNB3 GJA3 ARFGAP1 HIC1 NDST1 RP11-613M5.2 RARG CALHM2 SNX8 TCF3 ATP6V1G2 PCDHGA12 MRC2 PTX3 TRNP1 ANKRD34A MARCHF10 SORCS2 HTR1B RP11-958N24.1 ZNF668 PKD1P1 PLIN3 EVA1B
PRSS53 TRPV4 LINC02572 EEF2 RABEP2 CRTC1 SYT7 SLC44A1 TGFB1I1 COL7A1 UCN TRAF7 MXRA8 CARM1 RP13-254B10.1 RIPOR3 AC243945.1 MTND1P8 CLIP3 RP11-483E23.4 CTHRC1 COL5A1 RPL29P19 CCDC136 MFAP2
SRC CLEC11A MTX1LP BEND6 C1QTNF6 KLHL17 SH3GL1 KCTD17 CYP19A1 SSBP4 RPL7P46 LOXL1 ANKRD2 PTBP1 TMEM240 TRBV13 THY1 CDC42EP5 SNAPC4 IL36R MB21D2 CHD3 NLGN2 ARHGEF18 GNA11
RHBDF1 RAB11FIP3 CLXN TSHZ3 MPG COL3A1 CTB-50L17.10 RPSAP54 MEN1 SOX12 SLC45A1 PCBP3 VWDE CACTIN SIX2 GALNT5 RP11-100G15.7 MRGPRF GLI3 RAET1K SLC17A9 RP11-5A19.5 RPS2P5 RABL6 RPL22L1
IER5 PCDHGA11 LRFN4 SCRIB NFATC4 CORO1B MAPK8IP3 RPS2P7 COL6A2 GHDC DLG4 SAP30 PDGFRB IFFO1 GOLM1 INPPL1 ZNF579 DPP4 HDAC7 CSNK1G2 SCN8A ZYX MVP IFI27L2 WNT5B
OPN3 COL6A1 FHL3 ZNF628 CD99 ZBTB47 UBE2FP1 SYDE1 CBS AP2A1 PPP1R37 HDAC5 PYGB RFNG FKBP10 VSTM2L RP4-583P15.15 TPM4 INTS11 UPF1 CCBE1 CCDC8 UBA1 GJC2 TMEM171
EMILIN1 SLC75A1 MLLT1 ITGA10 MIB2 SCAMP4 ZDHHC8 PRELID3A COL6A3 LRRC4B WNT16 CAPN15 PRKAR1B ELOVL4 MICAL1 ARPC1B EIF4A1P2 MARCKS ADGRA2 ZSWIM5P2 DUX4L50 FAAP100 FKBP11 HEPH CPNE7
PLCB3 TEKTIP1 MYPOP NDOR1 RALGPS2 MEX3D CNN2 ZNF865 ALPK2 SF3A2 PTGFR LRRC43 TAX1BP3 TMEM250 AC112497.1 P4HB GAL3ST4 OSBPL3 IRX2-DT GMEB2 ARSA SIRT6 ADAT3 PCDHGA7 DMWD
RP13-401N8.3 CTBP1 CDC42EP1 LDOC1 ATAD3B IER5L SHOX2 HS2ST1 GPSM2 MINAR1 HOXC4 MRTFA MYO1D FAM20A PCDHGC3 CENPB ZNF581 PRDM8 ERF SLC39A13 PPP1R18 SYNGAP1 U2AF2 EPHB6 NHLRC4

Transcription factor: TBX1 (T-box transcription factor 1)
